brain ischemia
Danio rerio, Alliance of Genome Resources disease annotations

An ischemia that is characterized by insufficient blood flow to the brain to meet metabolic demand.

Identifier: DOID:2316
Synonyms: brain ischemias; Cerebral Hypoperfusion; cerebral ischemia; Cerebral Ischemias; Ischaemic encephalopathy; ischemic encephalopathies
Parent terms: is a ischemia; is a cerebrovascular disease
Child terms with annotated genes: transient cerebral ischemia (244); brain infarction (302); Brain Hypoxia-Ischemia (1)
Further genes annotated only to more specific terms: 353
Evidence codes: IEA electronic annotation

Associated genes (306):
- epoa: marker via orthology, IEA based on Epo (Rno) | implicated via orthology, IEA based on EPO (Hsa)
- sos1: implicated via orthology, IEA based on Sos1 (Rno)
- hsp70l (heat shock cognate 70-kd protein, like): implicated via orthology, IEA based on Hspa1a (Rno) | marker via orthology, IEA based on Hspa1b (Rno)
- bmal1a: marker via orthology, IEA based on Bmal1 (Rno)
- prkacba: marker via orthology, IEA based on Prkacb (Rno)
- alox5b.1: implicated via orthology, IEA based on Alox5 (Rno)
- ccl38.6: marker via orthology, IEA based on Ccl2 (Rno)
- becn1: marker via orthology, IEA based on Becn1 (Rno)
- gsna: marker via orthology, IEA based on GSN (Hsa)
- mdka: implicated via orthology, IEA based on MDK (Hsa)
- zgc:153993: marker via orthology, IEA based on Bax (Rno)
- ctsl.1: marker via orthology, IEA based on Ctsl (Rno)
- drd2b: marker via orthology, IEA based on Drd2 (Rno)
- crp6: implicated via orthology, IEA based on CRP (Hsa)
- anxa1c: implicated via orthology, IEA based on ANXA1 (Hsa), Anxa1 (Rno)
- cat: implicated via orthology, IEA based on CAT (Hsa), Cat (Rno)
- anxa1a: implicated via orthology, IEA based on ANXA1 (Hsa), Anxa1 (Rno)
- epx: marker via orthology, IEA based on Mpo (Rno)
- prkcda: implicated via orthology, IEA based on Prkcd (Rno)
- kcnk10a: marker via orthology, IEA based on Kcnk10 (Rno)
- slc8a1b: implicated via orthology, IEA based on Slc8a1 (Rno)
- il6st (interleukin 6 cytokine family signal transduce): marker via orthology, IEA based on Il6st (Rno)
- grin2bb: marker via orthology, IEA based on Grin2b (Rno)
- gsnb: marker via orthology, IEA based on GSN (Hsa)
- akt1: marker via orthology, IEA based on Akt1 (Rno)
- dbh: marker via orthology, IEA based on Dbh (Rno)
- csf2rb: marker via orthology, IEA based on Csf2rb (Rno)
- angpt2a: implicated via orthology, IEA based on Angpt2 (Rno)
- cnp: marker via orthology, IEA based on Cnp (Rno)
- src: implicated via orthology, IEA based on Src (Rno)
- prkcab: marker via orthology, IEA based on Prkca (Rno)
- tubb2b: implicated via orthology, IEA based on TUB2 (Sce)
- ptgs1: marker via orthology, IEA based on PTGS1 (Hsa)
- inhbaa: marker via orthology, IEA based on Inhba (Rno); IEA based on INHBA (Hsa) | implicated via orthology, IEA based on INHBA (Hsa)
- slc6a1b: implicated via orthology, IEA based on Slc6a1 (Rno)
- slc9a1b (solute carrier family 9 member A1b): implicated via orthology, IEA based on Slc9a1 (Rno)
- cxcr3.1: marker via orthology, IEA based on Cxcr3 (Rno)
- vipb (vasoactive intestinal peptide b): implicated via orthology, IEA based on Vip (Rno)
- aifm1: marker via orthology, IEA based on Aifm1 (Rno)
- nr3c1: marker via orthology, IEA based on Nr3c1 (Rno)
- hspa1b: implicated via orthology, IEA based on Hspa1a (Rno) | marker via orthology, IEA based on Hspa1b (Rno)
- ptgs2a: implicated via orthology, IEA based on Ptgs2 (Rno)
- fsta: marker via orthology, IEA based on Fst (Rno)
- dnmt3ab: marker via orthology, IEA based on Dnmt3a (Rno)
- bnip3la: marker via orthology, IEA based on Bnip3l (Rno)
- cxcr3.3: marker via orthology, IEA based on Cxcr3 (Rno)
- hdac3: marker via orthology, IEA based on Hdac3 (Rno)
- cav1: marker via orthology, IEA based on Cav1 (Rno)
- glud1b: marker via orthology, IEA based on Glud1 (Rno)
- nppa: implicated via orthology, IEA based on NPPA (Hsa)
- cdk5: implicated via orthology, IEA based on Cdk5 (Rno)
- ccl20l: marker via orthology, IEA based on Ccl20 (Rno)
- prozb: implicated via orthology, IEA based on PROZ (Hsa)
- aqp8a.2: marker via orthology, IEA based on Aqp8 (Rno)
- ywhaba: marker via orthology, IEA based on Ywhab (Rno)
- anxa1b: implicated via orthology, IEA based on ANXA1 (Hsa), Anxa1 (Rno)
- ctsc: marker via orthology, IEA based on Ctsc (Rno)
- dnmt3aa: marker via orthology, IEA based on Dnmt3a (Rno)
- nos1: implicated via orthology, IEA based on Nos1 (Rno)
- fgf1a: implicated via orthology, IEA based on FGF1 (Hsa), Fgf1 (Rno)
- ctsla: marker via orthology, IEA based on Ctsl (Rno)
- nrf1: marker via orthology, IEA based on Nrf1 (Rno)
- slc11a2: marker via orthology, IEA based on Slc11a2 (Rno)
- msi1b: marker via orthology, IEA based on Msi1 (Rno)
- casp8: marker via orthology, IEA based on Casp8 (Rno)
- f2r2.1: marker via orthology, IEA based on F2r (Rno)
- eif2s1a: implicated via orthology, IEA based on Eif2s1 (Rno)
- glud1a (glutamate dehydrogenase 1a): marker via orthology, IEA based on Glud1 (Rno)
- adnpb: implicated via orthology, IEA based on Adnp (Rno)
- cxcl12b: marker via orthology, IEA based on Cxcl12 (Rno)
- il17a/f2: marker via orthology, IEA based on Il17a (Rno)
- fosab: marker via orthology, IEA based on Fos (Rno)
- creb1a: marker via orthology, IEA based on Creb1 (Rno)
- rnf146: marker via orthology, IEA based on Rnf146 (Rno)
- mbd2: marker via orthology, IEA based on Mbd2 (Rno)
- aqp3b: marker via orthology, IEA based on Aqp3 (Rno)
- bmp4: marker via orthology, IEA based on Bmp4 (Rno)
- zgc:174855 (zgc:174855): marker via orthology, IEA based on Ctsl (Rno)
- mmp13b: implicated via orthology, IEA based on Mmp13 (Rno)
- grin2ba: marker via orthology, IEA based on Grin2b (Rno)
- alox5b.2: implicated via orthology, IEA based on Alox5 (Rno)
- clockb: marker via orthology, IEA based on Clock (Rno)
- crp4: implicated via orthology, IEA based on CRP (Hsa)
- il17a/f1: marker via orthology, IEA based on IL17A (Hsa), Il17a (Rno)
- acvr2ba: marker via orthology, IEA based on ACVR2B (Hsa)
- th: marker via orthology, IEA based on Th (Rno)
- ctslb.4: marker via orthology, IEA based on Ctsl (Rno)
- cs: implicated via orthology, IEA based on Cs (Rno)
- drd2a: marker via orthology, IEA based on Drd2 (Rno)
- spi1b: marker via orthology, IEA based on Spi1 (Rno)
- faslg: marker via orthology, IEA based on Faslg (Rno)
- ccl20a.3: marker via orthology, IEA based on Ccl20 (Rno)
- daxx (death domain associated protein): implicated via orthology, IEA based on Daxx (Rno)
- casp6b.2: marker via orthology, IEA based on Casp6 (Rno)
- slc8a1a: implicated via orthology, IEA based on Slc8a1 (Rno)
- cbx6b: marker via orthology, IEA based on Nptxr (Rno)
- cited2 (Cbp/p300 interacting transactivator with ED-rich tail 2): marker via orthology, IEA based on Cited2 (Rno)
- mmp14a: marker via orthology, IEA based on Mmp14 (Rno)
- f2r: marker via orthology, IEA based on F2r (Rno)
- mdh2: implicated via orthology, IEA based on Mdh2 (Rno)
- baxa (BCL2 associated X, apoptosis regulator a): marker via orthology, IEA based on Bax (Rno)
- tfr1b: marker via orthology, IEA based on Tfrc (Rno)
- casp6b.1: marker via orthology, IEA based on Casp6 (Rno)
- hcn2b: marker via orthology, IEA based on Hcn2 (Rno)
- ptprz1a: marker via orthology, IEA based on Ptprz1 (Rno)
- maptb (microtubule-associated protein tau b): implicated via orthology, IEA based on Mapt (Rno)
- apex1: marker via orthology, IEA based on Apex1 (Rno)
- casp3a: implicated via orthology, IEA based on Casp3 (Rno)
- alox5b.3 (arachidonate 5-lipoxygenase b, tandem duplicate 3): implicated via orthology, IEA based on Alox5 (Rno)
- sele: implicated via orthology, IEA based on SELE (Hsa)
- tjp1a (tight junction protein 1a): marker via orthology, IEA based on Tjp1 (Rno)
- scn12aa: marker via orthology, IEA based on Scn5a (Rno)
- creb1b: marker via orthology, IEA based on Creb1 (Rno)
- cp: marker via orthology, IEA based on Cp (Rno)
- fth1b: marker via orthology, IEA based on Fth1 (Rno)
- il17a/f3: marker via orthology, IEA based on IL17A (Hsa), Il17a (Rno)
- mbpb: marker via orthology, IEA based on Mbp (Rno)
- edn1 (endothelin 1): marker via orthology, IEA based on Edn1 (Rno)
- esr2a: marker via orthology, IEA based on Esr2 (Rno)
- gfra1a: marker via orthology, IEA based on Gfra1 (Rno)
- casp6a: marker via orthology, IEA based on Casp6 (Rno)
- hsp70.3: implicated via orthology, IEA based on Hspa1a (Rno) | marker via orthology, IEA based on Hspa1b (Rno)
- slit2: marker via orthology, IEA based on Slit2 (Rno)
- c3a.4: marker via orthology, IEA based on C3 (Rno)
- tubb4ba: implicated via orthology, IEA based on TUB2 (Sce)
- tnfrsf1a: implicated via orthology, IEA based on Tnfrsf1a (Rno)
- nox1: implicated via orthology, IEA based on Nox1 (Rno)
- grin1a: marker via orthology, IEA based on Grin1 (Rno)
- ero1a: marker via orthology, IEA based on Ero1a (Rno)
- pla2g4aa: marker via orthology, IEA based on Pla2g4a (Rno)
- tek: marker via orthology, IEA based on Tek (Rno)
- ctsbb: marker via orthology, IEA based on Ctsb (Rno)
- appb: marker via orthology, IEA based on App (Rno)
- mapk8a: implicated via orthology, IEA based on Mapk8 (Rno)
- ctsba: marker via orthology, IEA based on Ctsb (Rno)
- s100b: marker via orthology, IEA based on S100b (Rno); IEA based on S100B (Hsa)
- mmp14b: marker via orthology, IEA based on Mmp14 (Rno)
- proza: implicated via orthology, IEA based on PROZ (Hsa)
- crp5: implicated via orthology, IEA based on CRP (Hsa)
- hif1ab (hypoxia inducible factor 1 subunit alpha b): marker via orthology, IEA based on Hif1a (Rno)
- robo1: implicated via orthology, IEA based on Robo1 (Rno)
- adkb: marker via orthology, IEA based on Adk (Rno)
- tfa: implicated via orthology, IEA based on TF (Hsa)
- mir140 (microRNA 140): marker via orthology, IEA based on MIR140 (Hsa)
- fgf1b (fibroblast growth factor 1b): implicated via orthology, IEA based on FGF1 (Hsa), Fgf1 (Rno)
- adka: marker via orthology, IEA based on Adk (Rno)
- mpx: marker via orthology, IEA based on Mpo (Rno)
- lgals3a: marker via orthology, IEA based on Lgals3 (Rno)
- crhb: marker via orthology, IEA based on Crh (Rno)
- epor: marker via orthology, IEA based on Epor (Rno)
- mmp30 (matrix metallopeptidase 30): marker via orthology, IEA based on Mmp3 (Rno)
- bnip3lb: marker via orthology, IEA based on Bnip3l (Rno)
- gstp1.1: implicated via orthology, IEA based on Gstp1 (Rno)
- prkcdb: implicated via orthology, IEA based on Prkcd (Rno)
- ada: marker via orthology, IEA based on Ada (Rno)
- ppp1r15a: marker via orthology, IEA based on Ppp1r15a (Rno)
- egr1: marker via orthology, IEA based on Egr1 (Rno)
- slc8a2b: marker via orthology, IEA based on Slc8a2 (Rno)
- hmox1a: marker via orthology, IEA based on Hmox1 (Rno)
- tgfb1a: marker via orthology, IEA based on Tgfb1 (Rno)
- apcs: implicated via orthology, IEA based on CRP (Hsa)
- tubb5: implicated via orthology, IEA based on TUB2 (Sce)
- fosaa: marker via orthology, IEA based on Fos (Rno)
- slc29a1a: implicated via orthology, IEA based on Slc29a1 (Rno)
- serpine1: implicated via orthology, IEA based on SERPINE1 (Hsa), Serpine1 (Rno)
- igf1: marker via orthology, IEA based on Igf1 (Rno) | implicated via orthology, IEA based on IGF1 (Hsa), Igf1 (Rno)
- agtr2: implicated via orthology, IEA based on Agtr2 (Rno)
- pcna (proliferating cell nuclear antigen): marker via orthology, IEA based on Pcna (Rno)
- csf3a: implicated via orthology, IEA based on CSF3 (Hsa)
- slc8a3: marker via orthology, IEA based on Slc8a3 (Rno)
- fth1a: marker via orthology, IEA based on Fth1 (Rno)
- ghrb: marker via orthology, IEA based on Ghr (Rno)
- oaz1a: marker via orthology, IEA based on Oaz1 (Rno)
- pla2g4ab: marker via orthology, IEA based on Pla2g4a (Rno)
- esr2b: marker via orthology, IEA based on Esr2 (Rno)
- ptk2bb: implicated via orthology, IEA based on Ptk2b (Rno)
- gja1b: marker via orthology, IEA based on Gja1 (Rno)
- bmal1b: marker via orthology, IEA based on Bmal1 (Rno)
- ywhabb: marker via orthology, IEA based on Ywhab (Rno)
- ptk2ba: implicated via orthology, IEA based on Ptk2b (Rno)
- tubb4bl: implicated via orthology, IEA based on TUB2 (Sce)
- mdkb: implicated via orthology, IEA based on MDK (Hsa)
- crp7: implicated via orthology, IEA based on CRP (Hsa)
- gria1b: implicated via orthology, IEA based on Gria1 (Mmu)
- gal: marker via orthology, IEA based on Gal (Rno)
- cdk5r1a: implicated via orthology, IEA based on Cdk5r1 (Rno)
- zgc:65894: implicated via orthology, IEA based on TUB2 (Sce)
- caspb: marker via orthology, IEA based on Casp12 (Rno)
- ptgs2b: implicated via orthology, IEA based on Ptgs2 (Rno)
- slc29a1b: implicated via orthology, IEA based on Slc29a1 (Rno)
- tlr4ba: marker via orthology, IEA based on Tlr4 (Rno) | implicated via orthology, IEA based on TLR4 (Hsa)
- srgap1a: implicated via orthology, IEA based on Srgap1 (Rno)
- prkacaa: marker via orthology, IEA based on Prkaca (Rno)
- cst3: marker via orthology, IEA based on CST3 (Hsa)
- ghra: marker via orthology, IEA based on Ghr (Rno)
- trpc6b: marker via orthology, IEA based on Trpc6 (Rno)
- dpysl2a: marker via orthology, IEA based on Dpysl2 (Rno)
- lgals3b: marker via orthology, IEA based on Lgals3 (Rno)
- trpc6a: marker via orthology, IEA based on Trpc6 (Rno)
- grin2aa (glutamate ionotropic receptor NMDA type subunit 2A a): marker via orthology, IEA based on Grin2a (Rno)
- csf1rb: implicated via orthology, IEA based on Csf1r (Rno) | marker via orthology, IEA based on Csf1r (Rno)
- caspbl: marker via orthology, IEA based on Casp12 (Rno)
- cxcl12a: marker via orthology, IEA based on Cxcl12 (Rno)
- zgc:174154: marker via orthology, IEA based on Ctsl (Rno)
- aco1: marker via orthology, IEA based on Aco1 (Rno)
- csf1ra: marker via orthology, IEA based on Csf1r (Rno) | implicated via orthology, IEA based on Csf1r (Rno)
- crp3: implicated via orthology, IEA based on CRP (Hsa)
- kdr: implicated via orthology, IEA based on Kdr (Rno)
- bada (BCL2 associated agonist of cell death a): marker via orthology, IEA based on Bad (Rno)
- srgap1b: implicated via orthology, IEA based on Srgap1 (Rno)
- aqp3a: marker via orthology, IEA based on Aqp3 (Rno)
- bcl2l1: marker via orthology, IEA based on Bcl2l1 (Rno)
- mmp2 (matrix metallopeptidase 2): marker via orthology, IEA based on Mmp2 (Rno)
- prkcaa: marker via orthology, IEA based on Prkca (Rno)
- eif2s1b: implicated via orthology, IEA based on Eif2s1 (Rno)
- apoea: marker via orthology, IEA based on Apoe (Rno)
- kcnk2b: marker via orthology, IEA based on Kcnk2 (Rno)
- casp3b (caspase 3, apoptosis-related cysteine peptidase b): implicated via orthology, IEA based on Casp3 (Rno)
- tjp1b: marker via orthology, IEA based on Tjp1 (Rno)
- gstp1.2: implicated via orthology, IEA based on Gstp1 (Rno)
- ccl38.1: marker via orthology, IEA based on Ccl2 (Rno)
- cxcl8b.3: marker via orthology, IEA based on PPBP (Hsa)
- mapk8b: implicated via orthology, IEA based on Mapk8 (Rno)
- bmp6: marker via orthology, IEA based on Bmp6 (Rno)
- badb: marker via orthology, IEA based on Bad (Rno)
- cast: implicated via orthology, IEA based on Cast (Rno)
- apoeb: marker via orthology, IEA based on Apoe (Rno)
- ccl35.2: marker via orthology, IEA based on Ccl2 (Rno)
- zeb2b: marker via orthology, IEA based on Zeb2 (Rno)
- csf3b (colony stimulating factor 3 (granulocyte) b): implicated via orthology, IEA based on CSF3 (Hsa)
- hspa9 (heat shock protein family A (Hsp70) member 9): marker via orthology, IEA based on Hspa9 (Rno)
- map2: marker via orthology, IEA based on Map2 (Rno)
- tfam: marker via orthology, IEA based on Tfam (Rno)
- clocka: marker via orthology, IEA based on Clock (Rno)
- adamts1: marker via orthology, IEA based on Adamts1 (Rno)
- tubb2: implicated via orthology, IEA based on TUB2 (Sce)
- hif1aa: marker via orthology, IEA based on Hif1a (Rno)
- btg2: marker via orthology, IEA based on Btg2 (Rno)
- bcan: marker via orthology, IEA based on Bcan (Rno)
- mmp9: implicated via orthology, IEA based on Mmp9 (Rno)
- slc9a1a: implicated via orthology, IEA based on Slc9a1 (Rno)
- irak4 (interleukin 1 receptor associated kinase 4): marker via orthology, IEA based on Irak4 (Rno)
- map3k7: marker via orthology, IEA based on Map3k7 (Rno)
- bcl2a (BCL2 apoptosis regulator a): implicated via orthology, IEA based on Bcl2 (Rno)
- notch3: implicated via orthology, IEA based on Notch3 (Rno)
- clu: marker via orthology, IEA based on Clu (Rno)
- bace1: marker via orthology, IEA based on Bace1 (Rno)
- prkacbb: marker via orthology, IEA based on Prkacb (Rno)
- pdgfba: marker via orthology, IEA based on Pdgfb (Rno)
- nptxrb: marker via orthology, IEA based on Nptxr (Rno)
- kcnk10b: marker via orthology, IEA based on Kcnk10 (Rno)
- ccr11.1: marker via orthology, IEA based on Ccr2 (Rno), Ccr5 (Rno)
- apaf1: marker via orthology, IEA based on Apaf1 (Rno)
- zeb2a: marker via orthology, IEA based on Zeb2 (Rno)
- map1lc3a: marker via orthology, IEA based on Map1lc3a (Rno)
- plaua: marker via orthology, IEA based on Plau (Rno)
- igfbp3: marker via orthology, IEA based on Igfbp3 (Rno)
- gfra1b: marker via orthology, IEA based on Gfra1 (Rno)
- pdgfbb: marker via orthology, IEA based on Pdgfb (Rno)
- dusp6: marker via orthology, IEA based on Dusp6 (Rno)
- appa: marker via orthology, IEA based on App (Rno)
- foxo3b: marker via orthology, IEA based on Foxo3 (Rno)
- tfr1a: marker via orthology, IEA based on Tfrc (Rno)
- foxo3a (forkhead box O3A): marker via orthology, IEA based on Foxo3 (Rno)
- pgfb: implicated via orthology, IEA based on PGF (Hsa)
- dag1: marker via orthology, IEA based on Dag1 (Rno)
- prkacab: marker via orthology, IEA based on Prkaca (Rno)
- aqp8a.1: marker via orthology, IEA based on Aqp8 (Rno)
- angpt1: implicated via orthology, IEA based on ANGPT1 (Hsa)
- tubb4bb: implicated via orthology, IEA based on TUB2 (Sce)
- c3a.2: marker via orthology, IEA based on C3 (Rno)
- alox12: marker via orthology, IEA based on Alox15 (Rno)
- nes: marker via orthology, IEA based on Nes (Rno)
- pgfa: implicated via orthology, IEA based on PGF (Hsa)
- ptprz1b: marker via orthology, IEA based on Ptprz1 (Rno)
- epob: marker via orthology, IEA based on Epo (Rno) | implicated via orthology, IEA based on EPO (Hsa)
- zgc:174153: marker via orthology, IEA based on Ctsl (Rno)
- aqp8b: marker via orthology, IEA based on Aqp8 (Rno)
- caspa: marker via orthology, IEA based on Casp1 (Rno), Casp12 (Rno) | implicated via orthology, IEA based on Casp12 (Rno)
- il6: implicated via orthology, IEA based on IL6 (Hsa)
- plat: implicated via orthology, IEA based on PLAT (Hsa)
- slc8a2a: marker via orthology, IEA based on Slc8a2 (Rno)
- c3a.1: marker via orthology, IEA based on C3 (Rno)
- plaub: marker via orthology, IEA based on Plau (Rno)
- gria1a: implicated via orthology, IEA based on Gria1 (Mmu)
- scn5lab: marker via orthology, IEA based on Scn5a (Rno)
- hspa8: marker via orthology, IEA based on Hspa8 (Rno)
- hsp70.1: marker via orthology, IEA based on Hspa1b (Rno) | implicated via orthology, IEA based on Hspa1a (Rno)
- il1b: marker via orthology, IEA based on Il1b (Rno)
- ptgis (prostaglandin I2 (prostacyclin) synthase): implicated via orthology, IEA based on Ptgis (Rno)
- igf2b: marker via orthology, IEA based on IGF2 (Hsa)
- fas: marker via orthology, IEA based on Fas (Rno)
- igf2a: marker via orthology, IEA based on IGF2 (Hsa)
- ccl20b: marker via orthology, IEA based on Ccl20 (Rno)
- dpysl2b: marker via orthology, IEA based on Dpysl2 (Rno)
- hsp90aa1.2: marker via orthology, IEA based on HSP90AA1 (Hsa)
- endog: marker via orthology, IEA based on Endog (Rno)
- fstb: marker via orthology, IEA based on Fst (Rno)
- inhbab (inhibin subunit beta Ab): marker via orthology, IEA based on Inhba (Rno); IEA based on INHBA (Hsa) | implicated via orthology, IEA based on INHBA (Hsa)
- akap1b: marker via orthology, IEA based on Akap1 (Rno)
- anxa1d: implicated via orthology, IEA based on ANXA1 (Hsa), Anxa1 (Rno)
- si:dkey-239j18.2: marker via orthology, IEA based on Ctsl (Rno)
- grin3a: marker via orthology, IEA based on Grin3a (Rno)
- hsp90aa1.1: marker via orthology, IEA based on HSP90AA1 (Hsa)
- pak1: marker via orthology, IEA based on Pak1 (Rno)
- ptpn5: marker via orthology, IEA based on Ptpn5 (Rno)
